kinase binding
Bos taurus, Gene Ontology annotations

Binding to a kinase, any enzyme that catalyzes the transfer of a phosphate group.

Identifier: GO:0019900
Parent terms: is a enzyme binding
Child terms with annotated genes: protein kinase binding (372); phosphatidylinositol 3-kinase catalytic subunit binding (1)
Aspect: molecular function
Further genes annotated only to more specific terms: 364
Evidence codes: IBA biological aspect of ancestor; IEA electronic annotation; IPI physical interaction; ISS sequence or structural similarity

Genes annotated directly (5):
- ATP1A4 (ATPase Na+/K+ transporting subunit alpha 4): enables, IPI with SRC (occurs in sperm; occurs in membrane raft) PMID:28833817; IPI with UniProtKB:F1N7F3 (occurs in sperm; occurs in membrane raft) PMID:28833817
- CHP1 (calcineurin like EF-hand protein 1): enables, ISS
- PARP8 (poly(ADP-ribose) polymerase family member 8): enables, IBA
- TRIP6 (thyroid hormone receptor interactor 6): enables, ISS; IEA
- WDCP (WD repeat and coiled coil containing): enables, IBA

Genes annotated directly: enables, IEA (45):
- PARK7 (Parkinsonism associated deglycase)
- DLG2 (discs large MAGUK scaffold protein 2)
- MOB1B (MOB kinase activator 1B)
- SNAI1 (snail family transcriptional repressor 1)
- DLG4 (discs large MAGUK scaffold protein 4)
- ATF5 (activating transcription factor 5)
- RB1 (RB transcriptional corepressor 1)
- TTC28 (tetratricopeptide repeat domain 28)
- MYOM2 (myomesin 2)
- JAKMIP1 (janus kinase and microtubule interacting protein 1)
- JAKMIP2 (janus kinase and microtubule interacting protein 2)
- AP2A2 (adaptor related protein complex 2 subunit alpha 2)
- TELO2 (telomere maintenance 2)
- MYCN (MYCN proto-oncogene, bHLH transcription factor)
- DLG3 (discs large MAGUK scaffold protein 3)
- CEBPB (CCAAT enhancer binding protein beta)
- CEBPA (CCAAT enhancer binding protein alpha)
- CDKN2D (cyclin dependent kinase inhibitor 2D)
- PIP5K1A (phosphatidylinositol-4-phosphate 5-kinase type 1 alpha)
- CRY1 (cryptochrome circadian regulator 1)
- PTPN22 (protein tyrosine phosphatase non-receptor type 22)
- DLG1 (discs large MAGUK scaffold protein 1)
- RASGRP3 (RAS guanyl releasing protein 3)
- TRADD (TNFRSF1A associated via death domain)
- PER1 (period circadian regulator 1)
- TAX1BP1 (Tax1 binding protein 1)
- EGFR (epidermal growth factor receptor)
- DGKQ (diacylglycerol kinase theta)
- TNFAIP3 (TNF alpha induced protein 3)
- AKT1 (AKT serine/threonine kinase 1)
- PLG (plasminogen)
- PPP2R5A (protein phosphatase 2 regulatory subunit B'alpha)
- BCAR3 (BCAR3 adaptor protein, NSP family member)
- JAKMIP3 (Janus kinase and microtubule interacting protein 3)
- HTT (huntingtin)
- DGKD (diacylglycerol kinase delta)
- CHIA (chitinase acidic)
- GADD45A (growth arrest and DNA damage inducible alpha)
- PFKL (phosphofructokinase, liver type)
- AURKB (aurora kinase B)
- UBQLN1 (ubiquilin 1)
- CDC37 (cell division cycle 37, HSP90 cochaperone)
- FCRL3 (Fc receptor like 3)
- CRY2 (cryptochrome circadian regulator 2)
- PARP16 (poly(ADP-ribose) polymerase family member 16)

Genes annotated directly: enables, IBA; IEA (5):
- LRRC14 (leucine rich repeat containing 14)
- MYOM1 (myomesin 1)
- SIT1 (signaling threshold regulating transmembrane adaptor 1)
- WWC1 (WW and C2 domain containing 1)
- WWC2 (WW and C2 domain containing 2)
